ADCK2 IDG kinase ARCHS4 coexpression
Homo sapiens, Enrichr library ARCHS4 IDG Coexp

Set type: genes whose expression correlates most with the named gene across public RNA-seq samples
Resource: http://amp.pharm.mssm.edu/archs4

Genes (299):
PRPF19, CLUH, MAN2B1, RNH1, CAPNS1, BASP1P1, LMNB2, RNF40, ESRRA, KDM5C, SLC25A10, ANAPC2, ZNF646, VPS37C, POLRMT, ABHD12, MYBL2, PA2G4P3, TFAM, TAOK2, ATP6AP1, EIF4H, CENPB, VARS1, RPL7A,
TSPAN17, SLC4A2, CTDNEP1, NOC2L, SCYL1, IRAK1, PRR22, RUSF1, PRPF8, MAPK3, SMG5, TMUB1, USF2, DYRK1B, ZNF787, RPL8, UBL4A, TFAMP1, GANAB, GAK, SH3GLB2, ZNF768, PWP2, AKT1S1, ADAM15,
RABGGTA, OGFR, SH3GL1, TRMT61A, TMEM259, TOMM40, ESYT1, P4HB, PDXK, CDK16, WDR5, TESK1, PCNX3, MEN1, ILRUN, STUB1, ALYREF, CLCN7, AKT1, PES1, ZNF316, NELFB, SPINDOC, ARHGDIA, CSNK1G2,
ISOC2, SUMO3, SAPCD2, MEPCE, PLEKHM2, HNRNPL, SEPTIN9, AGAP3, ARFGAP1, PPP6R1, RAB5C, CPTP, CORO1B, TRMT2A, CLTB, LMF2, SBF1, TEX2, INO80E, PRRC2A, UBA1, ZNF598, REXO4, PIM3, RPS2,
HOXC6, PSMD3, CDC34, EDC4, RABL6, AKAP8L, ATF4, PRKRIP1, INTS1, EEF2, SENP3, RAC3, DPP7, MGAT4B, FASTK, PNPLA6, MAPKAPK2, EMD, TRIM28, BTBD2, ATXN7L3, KHSRP, XAB2, MINK1, RANGAP1,
FLII, GCN1, EDF1, MAP3K11, PPP1R14B, AGPAT3, DNAJC5, SNAPC4, IER5L, BAG6, PPIF, SZRD1, POLG, PAQR4, KIAA2013, MAN1B1, CCDC61, RPTOR, CMTR1, TRIP6, VPS51, PPP1R9B, TICAM1, CEP170B, UBE2M,
TWF2, RNPEP, LRP3, TELO2, RPL27, NPLOC4, AP1B1, RPS6KA4, FBRS, STK11, PFKL, CHMP4B, AP1S1, RPS2P5, MOGS, SCRIB, FZR1, STX10, EIF3B, RBM42, REXO1, DCXR, ZNF777, SLC52A2, CDC37,
HNRNPUL2-BSCL2, ZC3H7B, SMARCD2, USP5, CSTB, EPOP, FBXL19, PPP4C, GIPC1, BOP1, PRPF6, CCDC106, HMX1, MATK, IMPDH1, LRRC37BP1, LAMP1, DVL1, MRPL23, DNM2, HOXB5, RFNG, CDIPT, YKT6, LRFN4,
ELK1, ZNF653, ATAD3A, TPD52L2, INTS15, TRAF7, BLTP2, AXIN1, KLF16, SLC25A1, EIF4G1, UBE2Z, RRP1, NCLN, PTPA, RNF187, SUN2, SLC27A4, REPIN1, GRINA, RPUSD1, MAZ, EIF3G, LONP1, DDX54,
CHCHD10, MRPL12, RAB35, SLC1A5, STRN4, LRRC45, USP19, IFT46, HMGXB3, SRRT, PKN1, NACC1, ZMYND19, TSHZ1, THOP1, SCAF1, PTGES2, NPM3, SREBF1, FBXW5, TMEM250, LDC1P, CCHCR1, TMED9, ZDHHC5,
GIT1, CARM1, CEBPB, G6PD, MYBBP1A, HOXD9, NEURL4, CLPTM1, NUCB1, TBC1D9B, MBD3, SDF4, GNB2, THEM6, MAP2K2, UPF1, KLHDC3, RAB1B, PLAC8, ZNF282, DGKQ, GAA, U2AF2, PRELID1, IRF2BP1,
PRKCSH, TTLL12, RNPEPL1, SYNGR2, AUH, APH1A, PI4K2A, SART1, SLC2A4RG, DUS1L, DAZAP1, HCG9P5, ADCY3, DENND4B, SLC38A10, RP11-592N21.1, BCAP31, PTBP1, GRN, GRK6, SND1, CAPN15, ANXA11, JMJD8
